Relations of Homo sapiens SREBF2 in MSigDB transcription factor motif sets, through Pathway Commons

SREBF2 has its expression controlled by ATF2; ATF4; CBFA2T2; CBFA2T3; CEBPD; CREB1; CUX1; EGR1; EGR4; GATA1; GFI1; HLF; HNF4A; HSF1; HSF2; KAT2B; LEF1; MEIS1; MYOD1; NFIL3; PAX4; PDX1; POU2F1; RUNX1; RUNX2.
SREBF2 has its expression controlled by SP1; SREBF1; TCF3; ZBTB14.